ZNF286A (zinc finger protein 286A)
Homo sapiens, ChEA3 tissue library, liver

Content: genes co-expressed with the factor in samples of this tissue

Co-expressed genes (300):
FOCAD, KDM5B, EPHA4, DYNC2H1, TET1, PLEKHA8, YEATS2, SMARCA5, TRPC1, ZNF518B, ZNF625, POLR2B, ZMYM4, SLC39A10, VPS35, SEPTIN2, PFN2, ADAM17, CAND1, RP11-382A20.3, TNPO1, KDM1A, LAMC1, CSNK2A1, ZNF28,
CEP170, MEAK7, TP53BP1, ZNF714, PCDH7, PRDM4, G3BP2, GLG1, ZNF71, PTPN13, CSNK1A1, SLC7A11, USP22, ZNF93, BICD1, DCTN5, NBEA, EXOC6B, BBX, PAPSS1, CSDE1, MAP4K5, POLR3D, RHOBTB3, CRISPLD1,
SPTLC1, IGF2BP3, BBS7, SINHCAF, SLC25A24, ZNF845, TMF1, FAR2, TMSB15B, DHX57, HDAC2, DIAPH3, LUZP1, ZNF14, ATP2B1, SACS, MATR3, SPART, KIF5B, ELAPOR2, TRPC4, MIB1, BCAT1, LSM11, HNRNPC,
RC3H2, PIK3C3, MAP9, SCRN1, ZNF677, UBXN7, C4orf46, GALNT7, DBN1, MAP1B, AP3B1, MYO9A, GLS, HYCC1, DDX50, ZNF354C, ZKSCAN2, ENTPD4, TMEM237, ZNF607, MTHFD1L, ACTR8, OBI1, NEDD1, ZSCAN12,
STXBP5, FAM53C, MEX3C, ZSCAN20, ZNF260, ZNF629, BBS12, WDFY1, TTC3, TENM3, COPG2, MFAP3, RIC1, ZDHHC20, ZFR, GPR161, SALL2, STX6, STAM, ADAM10, LAMB1, PTPN14, SLIT2, KLHL18, ZFP82,
ZNF229, EDRF1, NSMAF, ZNF426, FAR1, FER, SGTB, FKBP14, CBX1, COLEC12, DNAJC18, EIF4G2, RPGRIP1L, SMARCAD1, MTMR2, SLC4A7, KIAA0753, REST, ZNF730, WDFY3, RAB23, ZNF813, FBXL2, CBX5, SCUBE3,
ZNF737, PNMA8A, PRKD3, APAF1, ZNF134, CCDC136, ZNF827, ANKIB1, GNAI3, ZNF468, ARMCX2, G2E3, NUP133, CLIC4, TSPYL3, DYNC1H1, FAT3, ZNF555, IGF2BP1, RNF2, PRDM5, NIN, ZNF772, CEP85L, CTNNB1,
RAB3GAP1, EEF1A1P16, RP11-93M12.1, PYGO1, DESI2, COPB1, NSD1, GTF3C4, CHD4, USP46, CAMSAP2, EXOC1, RAVER2, TRIP12, HSF2, ANKRD50, RPS4XP17, NSD3, CTD-2331H12.8, TRIM37, SERPINH1, TLCD5, BMPR1A, RPL15, PPP4R1,
GPATCH2L, RLF, HACE1, ZNF525, DZIP1, FREM2, MYH10, H2BP1, CBL, ZNF627, GPX8, AP2B1, ZIK1, MED17, SAMTOR, NAALAD2, AF131215.1, SPTY2D1, SPATS2, HNRNPLL, MLLT11, ZNF678, ARHGEF10, DDHD2, BFAR,
TUB, POLR2M, TEX10, TASOR, CAPRIN1, CCNJ, MINDY2, KLHL9, TTN, MAPRE1, USP34, PRKCI, KLHL11, RANBP17, ZFP28, TLK2, LLGL1, ZNF286B, UHRF2, ZDBF2, OGFRL1, MYO5A, TCF12, METTL9, WDR41,
MEST, MTF2, UBE2Q2, MAP3K1, HMGN4, WNT2B, PAM, CTTNBP2NL, ARPP19, PSPC1, ZNF608, FBXW8, LHFPL2, FXR1, KCTD16, RP11-3L10.2, POPDC1, ZNF543, RABGAP1, NRAS, DCP2, CEP290, ZNF43, ARMCX3, GNPDA2,
MTMR9, FRAS1, MTHFD2, HSPA13, DDB1, NUDT11, MGA, AKAP10, SEMA3D, MAML2, RECQL, ATXN7L3B, LRRC49, WDR47, SOX11, KIDINS220, ZNF711, SCAF8, WASF1, FZD7, NUDCD1, TPM1, DRAM1, EMC1, BLMH
